ZONISAMIDE
Homo sapiens, Enrichr library DGIdb Drug Targets 2024

Set type: protein targets of a drug or compound
Resource: https://dgidb.org/

Genes (18):
- AQP4 (aquaporin 4)
- CA1 (carbonic anhydrase 1)
- CACNA1G (calcium voltage-gated channel subunit alpha1 G)
- CACNA1H (calcium voltage-gated channel subunit alpha1 H)
- CACNA1I (calcium voltage-gated channel subunit alpha1 I)
- SCN11A (sodium voltage-gated channel alpha subunit 11)
- SCN1A (sodium voltage-gated channel alpha subunit 1)
- SCN1B (sodium voltage-gated channel beta subunit 1)
- SCN2A (sodium voltage-gated channel alpha subunit 2)
- SCN2B (sodium voltage-gated channel beta subunit 2)
- SCN3A (sodium voltage-gated channel alpha subunit 3)
- SCN3B (sodium voltage-gated channel beta subunit 3)
- SCN4A (sodium voltage-gated channel alpha subunit 4)
- SCN4B (sodium voltage-gated channel beta subunit 4)
- SCN5A (sodium voltage-gated channel alpha subunit 5)
- SCN7A (sodium voltage-gated channel alpha subunit 7)
- SCN8A (sodium voltage-gated channel alpha subunit 8)
- SCN9A (sodium voltage-gated channel alpha subunit 9)
